Organism: Homo sapiens
Source: TISSUES (Jensen lab), knowledge channel; confidence from 1 to 5
Aspect: BrendaTissueOBO

Genes annotated directly (2):
- PAEP (progestagen associated endometrial protein): confidence 4, UniProtKB-RC
- IGFBP1 (insulin like growth factor binding protein 1): confidence 4, UniProtKB-RC

Term: cervical mucosa
Lining of the head of the uterus (cervix); contains large branched glands; does not undergo sloughing.
Identifier: BTO:0000411
Parent terms: is a mucosa; part of uterine cervix
Child terms with annotated genes: decidua (2)
